Organism: Homo sapiens
Source: DisGeNET, all sources
Class: Disease or Syndrome

Score 0.3 or more (28):
- PARP1 (poly(ADP-ribose) polymerase 1)
- ALDH1A1 (aldehyde dehydrogenase 1 family member A1)
- ATP1A3 (ATPase Na+/K+ transporting subunit alpha 3)
- DCTN1 (dynactin subunit 1)
- DDC (dopa decarboxylase)
- DRD2 (dopamine receptor D2)
- GBA1 (glucosylceramidase beta 1)
- GDNF (glial cell derived neurotrophic factor)
- GSR (glutathione-disulfide reductase)
- MAPT (microtubule associated protein tau)
- NGF (nerve growth factor)
- PRKN (parkin RBR E3 ubiquitin protein ligase)
- PDYN (prodynorphin)
- PNOC (prepronociceptin)
- POLG (DNA polymerase gamma, catalytic subunit)
- PRKCD (protein kinase C delta)
- PRL (prolactin)
- SLC18A2 (solute carrier family 18 member A2)
- SNCA (synuclein alpha)
- TH (tyrosine hydroxylase)
- PRKRA (protein activator of interferon induced protein kinase EIF2AK2)
- ALDH1A2 (aldehyde dehydrogenase 1 family member A2)
- PARK7 (Parkinsonism associated deglycase)
- ATP13A2 (ATPase cation transporting 13A2)
- HTRA2 (HtrA serine peptidase 2)
- SLC30A10 (solute carrier family 30 member 10)
- PINK1 (PTEN induced kinase 1)
- LRRK2 (leucine rich repeat kinase 2)

Disease: Autosomal Dominant Juvenile Parkinson Disease
UMLS: C0752097
